Apoptosis suppressors, FerrDb: gene and evidence
Organism: Homo sapiens
Each line gives the evidence, then the gene.

GOBP: negative regulation of apoptotic process [RAF1 inhibits Apoptosis; go] -> RAF1
GOBP: negative regulation of apoptotic process [MAD2L1 inhibits Apoptosis; go] -> MAD2L1
GOBP: negative regulation of apoptotic process [CAT inhibits Apoptosis; go] -> CAT
GOBP: negative regulation of apoptotic process [NOG inhibits Apoptosis; go] -> NOG
GOBP: negative regulation of apoptotic process [SRSF6 inhibits Apoptosis; go] -> SRSF6
GOBP: negative regulation of apoptotic process [NFKB1 inhibits Apoptosis; go] -> NFKB1
GOBP: negative regulation of apoptotic process [POU4F1 inhibits Apoptosis; go] -> POU4F1
GOBP: negative regulation of apoptotic process [GPRASP3 inhibits Apoptosis; go] -> GPRASP3
GOBP: negative regulation of apoptotic process [NUGGC inhibits Apoptosis; go] -> NUGGC
GOBP: negative regulation of apoptotic process [DNAJC3 inhibits Apoptosis; go] -> DNAJC3
GOBP: negative regulation of apoptotic process [HTATIP2 inhibits Apoptosis; go] -> HTATIP2
GOBP: negative regulation of apoptotic process [NOL3 inhibits Apoptosis; go] -> NOL3
GOBP: negative regulation of apoptotic process [SIRT5 inhibits Apoptosis; go] -> SIRT5
GOBP: negative regulation of apoptotic process [HGF inhibits Apoptosis; go] -> HGF
GOBP: negative regulation of apoptotic process [MAZ inhibits Apoptosis; go] -> MAZ
GOBP: negative regulation of apoptotic process [ANGPT4 inhibits Apoptosis; go] -> ANGPT4
GOBP: negative regulation of apoptotic process [PIM2 inhibits Apoptosis; go] -> PIM2
GOBP: negative regulation of apoptotic process [FXN inhibits Apoptosis; go] -> FXN
GOBP: negative regulation of apoptotic process [TAF9 inhibits Apoptosis; go] -> TAF9
GOBP: negative regulation of apoptotic process [LEF1 inhibits Apoptosis; go] -> LEF1
GOBP: negative regulation of apoptotic process [PRAMEF13 inhibits Apoptosis; go] -> PRAMEF13
GOBP: negative regulation of apoptotic process [PRAMEF8 inhibits Apoptosis; go] -> PRAMEF8
GOBP: negative regulation of apoptotic process [PRAMEF18 inhibits Apoptosis; go] -> PRAMEF18
GOBP: negative regulation of apoptotic process [BCL2A1 inhibits Apoptosis; go] -> BCL2A1
GOBP: negative regulation of apoptotic process [CSF1R inhibits Apoptosis; go] -> CSF1R
